Set: GOBP_RESPONSE_TO_CISPLATIN
Species: Homo sapiens
Database: MSigDB 2026.2.Hs, GO biological process
Description: response to cisplatin
Exact source: GO:0072718

Members (6):
XPC, NFKBIZ, TIMELESS, DDX11, BOK, RAD51
